# positive regulation of cell adhesion

Organism: Bos taurus
Source: Gene Ontology annotations
Aspect: biological process
Evidence codes: IBA biological aspect of ancestor; IEA electronic annotation; ISS sequence or structural similarity

Any process that activates or increases the frequency, rate or extent of cell adhesion.

Genes annotated directly (8):
- EPB41L4B (erythrocyte membrane protein band 4.1 like 4B): involved in, IBA; IEA
- FUT7 (fucosyltransferase 7): involved in, ISS
- PKP3 (plakophilin 3): involved in, ISS
- TFE3 (transcription factor binding to IGHM enhancer 3): involved in, IEA; ISS
- HYAL1 (hyaluronidase 1): involved in, IEA; ISS
- PRKCA (protein kinase C alpha): involved in, ISS
- C1QBP (complement C1q binding protein): involved in, ISS; IEA
- EPB41L5 (erythrocyte membrane protein band 4.1 like 5): involved in, IBA

Genes annotated directly: involved in, IEA (18):
ABL1, ADGRG1, CCL5, CHRD, EPHA4, ERBB2, IL12B, P4HB, PRKD2, PTPRJ, RHOD, SFN, STX3, TEK, TGM2, THY1, TNFRSF18, TNFSF18

Further genes annotated to more specific terms (195):
TRAF6, CD274, RELL2, SOX12, SKAP1, RASGRP1, APOA1, NODAL, FGG, GCNT1, BOLA-DRB3, IGFBP2, BOLA-DRB2, DPP4, EFEMP2, CDC42, CD80, TGFB1, IHH, FBXO38, ITGB1BP1, EMILIN2, JAK2, LCK, TESK1,
PIEZO1, NFKBIZ, FN1, CHST2, TNFRSF13C, A0A3Q1LT19, F11R, CD3E, BOLA-DQA2, OLFM4, TFRC, PCK1, ANXA1, PTPRC, FGA, GCNT2, IL12RB1, IL6, RASAL3, ARL2, DUSP10, IL15, VNN1, G5E5T5, VIT,
BOLA-DMB, CIB1, PTPN22, CD81, IL23A, FERMT1, BOLA-DRA, CD276, PYCARD, CARD11, MMRN1, VAV1, GSK3B, PPM1F, WNT4, DENND6A, VEGFA, ICOS, FOXO3, ROCK1, RAG1, CRKL, RAC1, CD28, IL2RA,
RELA, SOCS5, PTPN23, BMI1, DOCK8, ANKRD28, UTRN, CD6, CD44, PODXL, B2M, TNFSF9, ZP3, CYRIB, CD40LG, IGF2, ST3GAL4, HHLA2, STAT5B, PKP1, NCKAP1L, PIK3R6, IL1A, EMILIN1, SHH,
SART1, ETS1, GLI3, SIRPA, NOD2, IGF1, NFAT5, IL6ST, KDR, ALOX15, FADD, ADAM19, PLAUR, DOCK5, KAT5, PTPRU, ILK, PLEKHA2, TMIGD2, AMBRA1, AIF1, BOLA-DQB1, VSIR, RHOA, PTK2B,
SELE, GATA3, STAT5A, MYOC, NR4A3, FOXP3, HRG, CCDC88B, SFRP1, ITGB2, RHOH, UNC13D, RIN2, BMP7, FUT1, CD27, ZAP70, TNFSF11, NRP1, COL16A1, RNASE10, IL4I1, EFNB2, SELP, BOLA-DOA,
AGER, IL21, JUP, TNFSF14, FSTL3, IL12A, IL4, YWHAG, FCHO1, F1MUR8, FUT6, FOXC2, ECM2, SYK, CITED2, TNFSF4, SOCS1, ZBTB1, IL7, HSPH1, FUT4, EP300, IL1B, SMAD7, TGFB2,
PLPP3, NLRP3, NKAP, LEP, TYK2, PPP3CA, S100A10, ICOSLG, CAV1, XBP1, CD47, AGR2, BRD2, CD5, HSPD1, NEDD9, COL26A1, ALOX5, IRAK1, RREB1

Identifier: GO:0045785
Synonyms: up regulation of cell adhesion; up-regulation of cell adhesion; upregulation of cell adhesion
Parent terms: is a regulation of cell adhesion; is a positive regulation of cellular process
Regulates: positively regulates cell adhesion
Child terms with annotated genes: positive regulation of cell-substrate adhesion (52); positive regulation of cell-cell adhesion (155); positive regulation of cell adhesion mediated by integrin (10)
